# Platelet-Type Bleeding Disorder 13

Organism: Mus musculus
Source: Rat Genome Database disease ontology annotations
Evidence codes: IMP mutant phenotype; ISO sequence orthology

Genes annotated directly (2):
- Abcg5 (ATP binding cassette subfamily G member 5): ISO from ClinVar PMID:32581362
- Tbxa2r (thromboxane A2 receptor): IMP PMID:9835625; ISO from CTD; ISO from ClinVar PMID:25741868 | susceptibility, ISO from OMIM

Identifier: DOID:9005302
Synonyms: BDPLT13; Bleeding Disorder due to Defective Thromboxane A2 Receptor; IMPAIRED THROMBOXANE A2 AGONIST-INDUCED PLATELET AGGREGATION; TBXA2R-RELATED CONDITION
Parent terms: is a blood platelet disease; is a Hemorrhage
